Gene set: Blastic plasmacytoid dendritic cell
Species: Homo sapiens
Database: Enrichr library Rare Diseases AutoRIF Gene Lists
Set type: genes associated with a disease
Resource: https://amp.pharm.mssm.edu/geneshot/

Genes (142):
ABCA1, ABCG1, ADORA1, AFF1, ALK, APC, APCS, ARID1A, ARPC1B, ATM, BAD, BCL11A, BCL2, BCR, BRAF, BRD4, CASP3, CD14, CD163, CD19, CD1A, CD1C, CD2, CD22, CD274,
CD2AP, CD33, CD34, CD36, CD38, CD3E, CD4, CD40, CD5, CD55, CD68, CD69, CD7, CD79A, CD80, CD83, CD86, CD99, CDKN1B, CDKN2A, CDKN2B, CEBPA, CIC, CLEC4C, CLEC4E,
CLTC, CR1, CREBBP, CRP, CSF3R, CTAGE1, CXCL12, DCT, DDX41, DNMT3A, DRC1, ECD, EFS, ETV6, EWSR1, EZH2, FLT3, GAN, GZMB, HAVCR2, HINT1, HOXB9, IDH1, IDH2, IKZF1,
IKZF3, IL3, IL3RA, INHA, IRF4, ITCH, JAK2, KAT6A, KIT, KMT2A, KRAS, KY, LATS2, LCT, LILRA4, MLH1, MLLT1, MLLT10, MNDA, MPO, MRTFA, MX1, MYB, MYBL1, MYC,
MYD88, NCAM1, NODAL, NOTCH1, NPM1, NR3C1, NRAS, PAPPA, PBRM1, PCNA, PDC, PDCD1LG2, PDCL, PGM1, POLE, PTEN, PTPN11, RB1, RBM15, RELA, RET, RUNX1, SCT, SPIB, SPN,
SRSF2, STAT3, STH, SUPT3H, TCF4, TCL1A, TET2, TIMD4, TLR4, TLR7, TLR9, TP53, TSLP, UBE2G2, VHL, ZBTB46, ZEB2
